Organism: Schizosaccharomyces pombe
Source: PomBase single-locus phenotype annotations

Genes whose perturbation gives this phenotype (5):
- nup124 (nucleoporin Nup124): nup124delta (deletion, reporter gene assay) PMID:38917328
- nup61 (nucleoporin Nup61): nup61delta (deletion, reporter gene assay) PMID:38917328
- pli1 (SUMO E3 ligase Pli1): pli1delta (deletion, reporter gene assay) PMID:33159083
- rqh1 (RecQ type DNA helicase Rqh1): rqh1delta (deletion, reporter gene assay) PMID:29215009
- ulp1 (SUMO deconjugating enzyme Ulp1): ulp1-lexA (fusion_or_chimera, Not assayed or wild type, reporter gene assay) PMID:38917328

Phenotype: normal replication slippage during replication fork processing
A cell phenotype observed in the vegetative growth phase of the life cycle in which the increase in small deletions or duplications ("replication slippage") that normally results from processing arrested replication forks is normal (i.e. indistinguishable from wild type).
Identifier: FYPO:0006320
Parent terms: is a normal cellular process during vegetative growth
